microRNA set: GO0046676 negative regulation of insulin secretion
Species: Homo sapiens
Database: miEAA, miRWalk GO mature

microRNAs (51):
hsa-let-7b-5p, hsa-miR-1-3p, hsa-miR-103a-3p, hsa-miR-122-5p, hsa-miR-1226-3p, hsa-miR-124-3p, hsa-miR-126-3p, hsa-miR-128-3p, hsa-miR-130b-3p, hsa-miR-130b-5p, hsa-miR-133a-3p, hsa-miR-145-5p, hsa-miR-147a, hsa-miR-148a-3p, hsa-miR-148b-3p, hsa-miR-149-5p, hsa-miR-151a-3p, hsa-miR-152-3p, hsa-miR-16-5p, hsa-miR-181a-5p, hsa-miR-183-5p, hsa-miR-186-5p, hsa-miR-192-5p, hsa-miR-193b-3p, hsa-miR-19b-3p,
hsa-miR-21-5p, hsa-miR-215-5p, hsa-miR-217-5p, hsa-miR-218-5p, hsa-miR-22-3p, hsa-miR-221-3p, hsa-miR-222-3p, hsa-miR-223-3p, hsa-miR-23a-3p, hsa-miR-26b-5p, hsa-miR-320a-3p, hsa-miR-330-5p, hsa-miR-335-5p, hsa-miR-376a-3p, hsa-miR-376a-5p, hsa-miR-376b-3p, hsa-miR-376c-3p, hsa-miR-412-3p, hsa-miR-423-3p, hsa-miR-484, hsa-miR-489-3p, hsa-miR-7-5p, hsa-miR-877-5p, hsa-miR-9-5p, hsa-miR-93-5p,
hsa-miR-96-5p
